Organism: Rattus norvegicus
Source: miEAA, GO Annotations indirect mature

microRNAs (5):
rno-miR-181a-5p rno-miR-30a-5p rno-miR-30b-5p rno-miR-30c-5p rno-miR-34a-5p

microRNA set: positive regulation of transcription from RNA polymerase II promoter in response to endoplasmic reticulum stress (GO:1990440)
